ventricular septal defect
Mus musculus, Alliance of Genome Resources disease annotations

A heart septal defect characterized by an opening in the interventricular septum, causing a shunt between ventricles.

Identifier: DOID:1657
Synonyms: congenital ventricular septal defect; interventricular septal defect; intraventricular septal defect; intraventricular septal defects; ventricular heart septal defects; ventricular septal abnormality
Parent terms: is a heart septal defect
Child terms with annotated genes: atrioventricular septal defect (13); Floating-Harbor syndrome (1); double outlet right ventricle (3); tetralogy of Fallot (28)
Evidence codes: IEA electronic annotation

Associated genes (15):
- Cited2 (Cbp/p300-interacting transactivator, with Glu/Asp-rich carboxy-terminal domain, 2): implicated via orthology, IEA based on CITED2 (Hsa)
- Evc (EvC ciliary complex subunit 1): implicated via orthology, IEA based on EVC (Hsa)
- Gata4 (GATA binding protein 4): implicated via orthology, IEA based on GATA4 (Hsa)
- Gata5 (GATA binding protein 5): implicated via orthology, IEA based on GATA5 (Hsa)
- Gata6 (GATA binding protein 6): implicated via orthology, IEA based on GATA6 (Hsa)
- Igf2 (insulin-like growth factor 2): marker via orthology, IEA based on IGF2 (Hsa)
- Isl1 (ISL1 transcription factor, LIM/homeodomain): implicated via orthology, IEA based on ISL1 (Hsa)
- Mmp9 (matrix metallopeptidase 9): implicated via orthology, IEA based on MMP9 (Hsa)
- Nfatc1 (nuclear factor of activated T cells, cytoplasmic, calcineurin dependent 1): implicated via orthology, IEA based on NFATC1 (Hsa)
- Nkx2-5 (NK2 homeobox 5): implicated via orthology, IEA based on NKX2-5 (Hsa)
- Nkx2-6 (NK2 homeobox 6): implicated via orthology, IEA based on NKX2-6 (Hsa)
- Sall4 (spalt like transcription factor 4): implicated via orthology, IEA based on SALL4 (Hsa)
- Tbx1 (T-box 1): implicated via orthology, IEA based on TBX1 (Hsa)
- Tbx20 (T-box 20): implicated via orthology, IEA based on TBX20 (Hsa)
- Tcf21 (transcription factor 21): implicated via orthology, IEA based on TCF21 (Hsa)

Further genes annotated to more specific terms (33):
- Ntf3 (neurotrophin 3)
- Creld1 (cysteine-rich with EGF-like domains 1)
- avc3
- Ccn1 (cellular communication network factor 1)
- Cfc1 (cryptic, EGF-CFC family member 1)
- Gja1 (gap junction protein, alpha 1)
- Dnah5 (dynein, axonemal, heavy chain 5)
- l11Jus16
- Glyr1 (glyoxylate reductase 1 homolog (Arabidopsis))
- Nrp1 (neuropilin 1)
- Bmp4 (bone morphogenetic protein 4)
- Dock1 (dedicator of cytokinesis 1)
- Srcap (Snf2-related CREBBP activator protein)
- Bmp10 (bone morphogenetic protein 10)
- Mthfd1 (methylenetetrahydrofolate dehydrogenase (NADP+ dependent), methenyltetrahydrofolate cyclohydrolase, formyltetrahydrofolate synthase)
- Hey2 (hairy/enhancer-of-split related with YRPW motif 2)
- Mks1 (MKS transition zone complex subunit 1)
- Fgf8 (fibroblast growth factor 8)
- Invs (inversin)
- Dnah11 (dynein, axonemal, heavy chain 11)
- Hira (histone cell cycle regulator)
- Ece1 (endothelin converting enzyme 1)
- Zfpm2 (zinc finger protein, multitype 2)
- Gja5 (gap junction protein, alpha 5)
- Ptcra (pre T cell antigen receptor alpha)
- Mthfr (methylenetetrahydrofolate reductase)
- Ift172 (intraflagellar transport 172)
- Phc1 (polyhomeotic 1)
- Jag1 (jagged 1)
- Ptpn11 (protein tyrosine phosphatase, non-receptor type 11)
- Flt4 (FMS-like tyrosine kinase 4)
- Popdc1 (popeye domain cAMP effector 1)
- Nr1d2 (nuclear receptor subfamily 1, group D, member 2)
